Organism: Sus scrofa
Source: Gene Ontology annotations
Aspect: cellular component
Evidence codes: IBA biological aspect of ancestor; IEA electronic annotation

Genes annotated directly (5):
- MARS1 (methionyl-tRNA synthetase 1): part of, IBA; IEA
- EPRS1 (glutamyl-prolyl-tRNA synthetase 1): part of, IBA; IEA
- EEF1E1 (eukaryotic translation elongation factor 1 epsilon 1): part of, IEA; IBA
- AIMP2 (aminoacyl tRNA synthetase complex interacting multifunctional protein 2): part of, IEA; IBA
- DARS1 (aspartyl-tRNA synthetase 1): part of, IBA; IEA

Genes annotated directly: part of, IEA (5):
AIMP1 RARS1 LARS1 IARS1 QARS1

GO term: aminoacyl-tRNA synthetase multienzyme complex
A multienzyme complex found in all multicellular eukaryotes composed of eight proteins with aminoacyl-tRNA synthetase activities (abbreviated as: ArgRS, AspRS, GluProRS, GlnRS, IleRS, LeuRS, LysRS, MetRS where RS is the enzyme, preceded by the amino acid it uses as a substrate) as well as three non-synthetase proteins (p43, p38, and p18) with diverse functions. Several of these subunits are known dimers, so the total polypeptide count in the multisynthetase complex is at least fifteen. All of the enzymes in this assembly catalyze the same reaction, the covalent attachment of an amino acid to either the 2'- or 3'-hydroxyl of the 3'-terminal adenosine of tRNA, but using different substrates.
Identifier: GO:0017101
Synonyms: aminoacyl-tRNA synthetase complex; multisynthetase complex
Parent terms: is a intracellular protein-containing complex; is a catalytic complex
